# Erythroid hypoplasia

Organism: Homo sapiens
Source: DisGeNET, all sources
Class: Disease or Syndrome

Score 0.1 to 0.3 (8):
- RPL5 (ribosomal protein L5)
- RPL35A (ribosomal protein L35a)
- RPS14 (ribosomal protein S14)
- RPS15A (ribosomal protein S15a)
- RPS17 (ribosomal protein S17)
- TET2 (tet methylcytosine dioxygenase 2)
- G6PC3 (glucose-6-phosphatase catalytic subunit 3)
- DIPK1A (divergent protein kinase domain 1A)

Score below 0.1, mostly text-mined (6):
RPS19 TP53 FANCB MDM2 CNBP MTUS1

UMLS: C0542035
